# GPI anchor biosynthetic process (GO:0006506)

Organism: Caenorhabditis elegans
Source: WormEnrichr library GO Biological Process 2018
Set type: genes annotated to a Gene Ontology biological process

Genes (24):
pigu-1, pgap-2, C14B9.3, pigg-1, T23B12.5, dpm-1, F49E12.12, F36H9.5, mppe-1, ZK185.4, ZK792.7, pgap-3, pigb-1, pigv-1, pigw-1, Y38F1A.8, gpaa-1, pigk-1, pigt-1, bus-24, pigo-1, dpm-3, piga-1, pign-1
